Organism: Homo sapiens
Source: Harmonizome dataset JASPAR Predicted Transcription Factor Targets
Set type: transcription factor
Association: target gene-transcription factor associations predicted using known transcription factor binding site motifs
Measurement: association by computational motif search

Genes (903):
ZNF664, CCL28, CCT3, CEND1, SLC35A3, KREMEN1, CABCOCO1, SLC17A6, EDNRA, LTBP1, MS4A15, CYP4F3, OLIG1, COL15A1, CFAP144P1, PLEKHB2, ATP13A4, RPL27A, CENPW, PCDHGB4, SKA3, KCTD2, OR2T1, BIRC5, MAP4K3,
CHRNE, GYPA, SNORD15B, MYB, PARP14, ZCCHC2, TMPRSS11BNL, WBP1L, MIR1298, KIF13B, ATP9A, MFAP1, MFAP2, TEAD1, SSTR1, FGGY, GNL1, LRRK2, GABRB2, LRRC56, BMP3, F2RL3, PCGF6, ZNF628, LGALS9,
PPIB, NFX1, PRLHR, GPR149, CTSW, OCIAD2, CCDC102A, EXOC3, SLC25A53, MAGED2, PPP4R3A, CLIP4, LRPPRC, PCDH19, IFNGR1, TNFAIP2, ATP6V1C1, SPEN, SH3KBP1, DENND2A, CPVL, CFL1, FOXP2, GALNT14, UTP15,
SUPT6H, MPHOSPH9, ACADVL, MIR190B, U2AF2, KRTAP4-8, KCNA2, MRPS18B, DNAJC6, CASQ1, SCARA5, MED18, TPRG1L, RTCA, LRRC41, AFG3L2, IRGC, OR5K1, GZMB, KLF14, SLC16A12, SGCG, PLEK2, OR1Q1, MAZ,
SLC35E4, LCORL, NR6A1, SLC5A5, CFL2, AGR2, MIR20B, GGTA1P, CYB5R5, LLGL1, CPLANE1, ZNHIT1, PIGR, VPS13D, C5AR1, MRPL38, CRIP2, ICAM2, GALR3, C6orf89, ATP2B2, PRMT7, EEF2, COL6A6, ABCC9,
PIN1, PRAM1, KLHL15, ADRA1A, BMPR2, ZMYM4, MICAL3, ILDR1, TUSC1, CST5, MRTO4, RBM17, OR2Y1, PUS3, TMEM164, TUT7, HMCN1, MLYCD, RIBC2, GLRX3, ASPNAT, PHOSPHO1, ICAM1, CHCHD3, SLC25A35,
ENDOV, ACY1, ABRA, NSG1, TRAPPC12, DOK3, NME6, GALNT4, NAV1, MCRIP2, MC1R, KRT9, STX5, ABRACL, SULT1C2, OR10A6, ENDOU, CD36, B4GALT2, RANBP3, SUPT4H1, SFTA2, MGAT1, CCNYL1, GTF3C6,
LIMK2, LRIG2, KANK3, MIA2, CLCNKA, NLRP12, TNNT2, MRNIP, DNAH1, HNF4A, KRT222, MYDGF, IRAK3, MIR27B, SLC35E1, KIF4A, CFAP47, SETX, RBM20, BEND3, PLAGL2, C11orf58, TUBGCP3, DDX52, KCND3,
CDC42SE1, SLC2A6, TMPRSS15, TMEM255B, PDE4B, FBXO30, SLC25A48, BPHL, SCARF1, OR2C1, MIR122, GRIP1, INO80, TGM1, MIR2861, TACC3, MBTPS2, XKR7, LPAR2, ELANE, CREG1, NAAA, PCYT1B, HSD3B2, ARPP21,
AKAP8, PPP1R26, RTN4IP1, LCLAT1, ZNF322, KRABD3, TRIM75, FAM53A, MICU3, CRLF3, SAT1, CD200R1, WASF3, CBX2, MVB12B, DMRTA2, EPM2AIP1, DDX25, RPN1, ZDHHC7, EID3, C5orf24, COMMD4, HUNK, UPRT,
PLXNB1, TGFBRAP1, PRICKLE2, H1-5, CYFIP1, CUL5, WDR25, ABCA2, ART1, LYSMD4, UNC13B, TMEM170B, GNGT2, FAU, USP17L5, ABHD11, UPK2, LY6D, OR11H4, SASH3, ATPSCKMT, MYD88, SLBP, MPIG6B, ARHGAP30,
ZNF524, DOCK6, THNSL1, UGT2B7, ZBTB34, ERGIC3, NAP1L1, ARHGEF39, H4C12, DCAF13, WDTC1, MYLK2, STARD7, SEMA4A, RAD17, CEMIP, CD86, HAVCR1, TRMO, EPYC, KCNH8, TIGIT, ISOC1, PTPRD, STIMATE,
ZDHHC4, HCLS1, HTRA3, SNX2, ABR, SPAG7, SATL1, ANG, PTPRO, SLC13A2, PRELID3A, GPR119, MIR103A2, P2RY14, OR10G4, BSPRY, NFE2L3, CORO2B, FNTA, RPSA, TRAT1, KRTAP1-4, CCDC180, NCKIPSD, KBTBD3,
OR9A2, PIDD1, CYRIA, GATA3, IQCF6, POM121L2, MLPH, COL27A1, PZP, ZNF236, LIX1, KANSL1, PRTN3, LRP3, IQCH, INTS1, OTOP3, ADAP1, GABPA, DPP6, DAD1, UBP1, MTNR1A, FOXP1, ARL14,
ZNF688, BAIAP2, SFI1, KLRG1, BTBD3, INAVA, GEN1, SLC22A25, SERPINB5, FIG4, KIAA1549L, ANKRD55, RBL2, NACC2, ICOSLG, RIMS2, CLCC1, KHDC3L, NDUFA5, TOMM7, LSM7, UBL4A, HHIP, GEMIN4, DOCK4,
PELI2, CNOT2, SNORA20, CACNA1C, IP6K2, C1QTNF6, SYNGR3, DEXI, EDEM1, COX6A2, FPGS, REEP5, MRPS24, PRSS35, KCNC1, OR6C76, VSTM4, GPR19, ODAD4, SMURF1, MAP3K9, SSPN, MON1A, POMGNT2, OR12D2,
AIMP1, POLR1B, PLCZ1, TBCCD1, PRKACB, AARD, TSPAN31, SNX11, IL17C, MC5R, CBR3, DYNC1I2, OR4D1, SLF2, PEX11B, CFHR1, NAPEPLD, CYP2S1, GPATCH2L, RASA2, TAF9, MAB21L3, SUSD2, MOV10, AIMP2,
CD22, TMEM266, GPR156, VAPB, RNASE4, SLC33A1, TSSK4, POC1B, BRINP1, BICD2, TNRC6B, ACE, FBXL17, PATE4, CD34, HDAC7, CFAP69, CARD10, TACC1, MRFAP1, FAM53B, NUBP1, NCAN, TRIM10, SH3TC2,
HPRT1, MYL1, SPZ1, TM6SF1, CBFB, COX10, OR10H3, CNPPD1, PDPR, PIK3CG, HYAL3, SNORD61, CRIPT, ASCC1, SCARB1, BTNL2, ZFAT, KRR1, PACSIN2, LEPROTL1, TCF20, ARL11, SLC66A2, ANKRD54, PPP2R5A,
DOC2B, STN1, CFH, PIGY, MRPS21, C2CD2L, CALM1, FLACC1, OGDH, SH2D5, COPS7A, CD177, ODAD3, APC, LSM4, GIMAP5, KCNK6, PCNX4, ARL10, AZGP1, COX14, H2BC4, RFFL, TLCD3B, RAB3GAP2,
WNT8B, LY96, DUOXA1, KRTAP12-1, SLC23A1, STAMBP, OGFR, MAP2K7, TMEM145, ANGPTL7, TRAF3IP3, SLC2A12, EBF1, CCNQP1, ITGB5, TTC5, ARHGAP31, FANCI, HOXD9, INO80E, PEF1, SCO1, PTPRCAP, USH2A, ARL5C,
INTS9, DDX24, TMEM208, THRAP3, HIPK3, TCEA1, DCAKD, SLC15A3, RLIG1, PTPRR, TEKTL1, SOX1, PLAC8L1, CPLANE2, DTNB, ADAM7, HSPH1, CACYBP, DIMT1, KDM1B, TIGD4, ZDHHC20, THEMIS, NSD3, OR7E24,
GABRG2, GTF2H5, OR51E2, CSTF2T, R3HDM4, PGM1, TMEM132D, ESR1, NGB, GIGYF1, SFMBT1, LGALS8, FRS3, OR8H2, PEX5L, GPC3, NIPSNAP2, RNF215, NECTIN1, SELENOH, SLC25A13, RPL36, MTTP, CMTM2, CWC27,
ZNF521, OSCP1, PHF13, MIR874, ATP6V0A1, TSPYL5, KAT14, PWWP3B, MIR495, SFSWAP, CXCL1, LOC101928761, SLC35A2, ERCC3, SPTBN2, ZMAT1, ZNF784, METTL15, NFATC2IP, KLB, NCAM1, MEGF9, GATB, CCDC175, ORM2,
SSMEM1, CSRNP1, PLA2G2E, PRTG, DOK5, MALAT1, IFT74, ERICH1, CPNE3, NKX2-3, TMEM63A, SLC4A5, MIR873, PTCH1, USP14, OMP, LPP, SENP8, CISD1, TRAF3IP2, GLIPR1, ANKRD53, ACAA1, THUMPD2, CLEC2L,
FCHO2, SGSM1, MPC1, HMGCL, ISL2, RPRD1A, CDK17, MON2, GAS2L2, ITGA5, RBFOX3, TTC33, CTRB1, NOPCHAP1, SHCBP1L, DHRS7C, A4GNT, TMCO4, CIMAP1B, GABRA5, KIAA1328, ADNP, ETNPPL, NID2, UTRN,
ANO5, PNKD, MCF2L, MGAT4B, IFNG, MIIP, UCHL1, ELF3, ST8SIA5, ADAMTS13, RSU1, ARHGEF10L, PSEN1, TMEM88, MRTFB, CLN5, NTN4, MLKL, B3GALT1, HTRA1, COQ5, DCUN1D5, SNAP29, SUN1, PKIG,
BRINP3, NSUN2, LRRN3, RPS27A, RAD50, RIMKLA, AVP, PRDM1, NAP1L4, EGFL7, PTPN11, KRTAP3-3, CNTN4, CIROZ, PAXX, CASKIN1, R3HDML, FETUB, IMMT, ADGRL4, NARS2, RPGRIP1L, ATP2C2, SCRN2, DNPEP,
EVL, APEH, EHBP1L1, HMBS, TUBG1, SARNP, OAT, DENND5A, ZFP82, TNIP2, MASP1, SLC52A3, RNF10, TMCO5B, CFAP74, PLEKHA3, MIR331, SPMIP9, GPATCH1, CST3, NUBPL, DHDH, MIR539, SLC29A1, TMEM132B,
TAAR8, GUCY2F, OR6S1, HECTD2, GOLGA8A, SYT8, IRAK4, VMAC, SRGN, TTC8, PRL, CCDC170, STRADA, C1QTNF4, MAN2B1, RPS6KL1, DDAH2, SYTL3, CREM, EREG, CHRNA5, RFPL4A, FBXO6, GCSH, TSR1,
SLC16A9, TRPM5, TMPRSS2, ULBP1, SKIC8, CDX2, TREX1, SGK1, MBTD1, SORT1, MYH6, CTSK, ZFP64, WDR1, SNHG7, ST14, SGK2, SNAP47, CWF19L2, COX20, NLRP4, SALL3, CACNG7, PCLAF, NET1,
DCST1, ANKFY1, MTHFS, IFNA2, CHADL, AMDHD1, NGEF, ARHGAP6, POLR3A, SAC3D1, ERCC6L, HRC, MAN1C1, CDC34, ATP10D, RYR3, TALDO1, PCDHB1, LRRC3C, PRRC1, IL22RA2, TNFRSF21, SNORD70, IDO1, SMAD9,
WARS1, TRDMT1, OR56A3, MAP3K7, LMTK1, VAMP7, AFTPH, ZNF613, EMCN, PSMB4, MIR25, CCL2, BPIFB3, DNAJC9, CYP4A11, CCR6, ZXDC, MOB3B, SLC25A5, MX2, OXA1L, PITPNM1, TTC22, SPEG, FA2H,
SF3B6, FN3KRP, RBM43, CEACAM18, PPID, CERS3, TCAIM, DGLUCY, PGLYRP4, SRSF4, GNB3, GLIS1, HRH1, IL40, CAMLG, RHO, F8, R3HCC1L, SGMS1, USP42, NUDT9, SRSF3, ALOX15B, SHISAL1, FGFBP3,
SMCO2, APOBEC2, SOCS2, SNORD7, MAP3K15, RFC5, HIF1A, AGK, NPDC1, RASA4, SYT17, STXBP4, ZDHHC23, SLC7A11, LRRCC1, E2F2, RUNDC1, GPRC6A, COPS3, CHPF2, RNF144B, ATP6V0A2, ALCAM, NEO1, SOWAHA,
GFI1B, XIRP2, EMC4, ASH2L, GAN, TMEM44, GSTK1, DGKB, RPP25, SPTLC1, CAP1, RFX6, CDX1, RCL1, RAP2C, RASGRF2, TRMT61B, ACTA1, NEB, GUCA2B, TOR1B, GAST, IFITM1, PAX8, FMOD,
KCND2, BLOC1S4, DGKQ

Set: NKX3-2
NK3 homeobox 2. This gene encodes a member of the NK family of homeobox-containing proteins. The encoded protein may play a role in skeletal development. [provided by RefSeq, Jul 2008] (NCBI Entrez Gene Database, 579)
Link: http://www.ncbi.nlm.nih.gov/gene/579
